# KDM5B (lysine demethylase 5B) (part 8 of 8)

Organism: Homo sapiens
Source: GTRD 20.06
Method: at least one ChIP-seq meta-cluster of the factor in the promoter, -1000 to +100 bp from the transcription start site

Bound genes, continued:
STAB1, STAC, STAG1, STAG1-DT, STAG2, STAG3, STAG3L1, STAG3L3, STAG3L4, STAG3L5P, STAM, STAM-DT, STAM2, STAMBP, STAP2, STAR, STARD10, STARD13, STARD3, STARD3NL, STARD4, STARD4-AS1, STARD5, STARD6, STARD7,
STARD8, STARD9, STAT1, STAT2, STAT3, STAT4, STAT4-AS1, STAT5A, STAT5B, STAT6, STAU1, STAU2, STAU2-AS1, STC1, STC2, STEAP1, STEAP2, STEAP2-AS1, STEAP3, STEAP4, STEEP1, STIL, STIM1, STIM1-AS1, STIM2,
STIM2-AS1, STIMATE, STIMATE-MUSTN1, STING1, STIP1, STK10, STK11, STK11IP, STK16, STK17A, STK17B, STK24, STK25, STK26, STK3, STK31, STK32A, STK32B, STK32C, STK33, STK35, STK36, STK38, STK38L, STK4,
STK4-DT, STK40, STKLD1, STMN1, STMN3, STMND1, STMP1, STN1, STOM, STOML1, STOML2, STON2, STOX1, STPG1, STPG2, STPG3-AS1, STPG4, STRA6, STRADA, STRADB, STRAP, STRBP, STRIP1, STRIP2, STRN,
STRN3, STRN4, STT3A, STT3A-AS1, STT3B, STUB1, STUB1-DT, STUM, STX10, STX11, STX12, STX16, STX16-NPEPL1, STX17, STX18, STX18-AS1, STX19, STX1A, STX1B, STX2, STX3, STX4, STX5, STX5-DT, STX6,
STX7, STX8, STXBP1, STXBP2, STXBP3, STXBP4, STXBP5, STXBP5-AS1, STXBP5L, STXBP6, STYK1, STYX, STYXL1, STYXL2, SUB1, SUCLA2, SUCLA2-AS1, SUCLG1, SUCLG2, SUCLG2-DT, SUCO, SUDS3, SUFU, SUGCT, SUGP1,
SUGP2, SUGT1, SUGT1-DT, SUGT1P1, SUGT1P3, SUGT1P4-STRA6LP, SUGT1P4-STRA6LP-CCDC180, SULF1, SULF2, SULT1A1, SULT1A2, SULT2B1, SULT4A1, SULT6B1, SUMF2, SUMO1, SUMO2, SUMO3, SUN1, SUN2, SUN3, SUOX, SUPT16H, SUPT20H, SUPT3H,
SUPT4H1, SUPT5H, SUPT6H, SUPT7L, SUPV3L1, SURF1, SURF2, SURF4, SURF6, SUSD1, SUSD2, SUSD3, SUSD4, SUSD5, SUSD6, SUV39H1, SUV39H2, SUZ12, SV2B, SV2C, SVBP, SVIL, SVIL-AS1, SVIP, SVOP,
SVOPL, SWAP70, SWI5, SWSAP1, SWT1, SYAP1, SYBU, SYCE1L, SYCE2, SYCE3, SYCN, SYCP1, SYCP2, SYCP2L, SYDE2, SYF2, SYK, SYMPK, SYN1, SYN2, SYN3, SYNC, SYNCRIP, SYNCRIPP1, SYNDIG1,
SYNDIG1L, SYNE1, SYNE2, SYNE3, SYNE3-AS1, SYNE4, SYNGAP1, SYNGR1, SYNGR2, SYNGR3, SYNGR4, SYNJ1, SYNJ2, SYNJ2-IT1, SYNJ2BP, SYNJ2BP-COX16, SYNM, SYNPO, SYNPO2, SYNPO2L-AS1, SYNPR, SYNRG, SYP, SYPL1, SYPL1P2,
SYS1, SYS1-DBNDD2, SYT1, SYT10, SYT11, SYT12, SYT14, SYT15, SYT16, SYT17, SYT2, SYT3, SYT4, SYT5, SYT6, SYT7, SYT8, SYT9-AS1, SYTL1, SYTL2, SYTL3, SYTL4, SYVN1, SZRD1, SZT2,
SZT2-AS1, TAAR6, TAB1, TAB2, TAB2-AS1, TAB3, TAC1, TACC1, TACC2, TACC3, TACO1, TACR1, TACR1-AS1, TACR2, TADA1, TADA2A, TADA2B, TADA3, TAF1, TAF10, TAF11, TAF12, TAF13, TAF15, TAF1A,
TAF1A-AS1, TAF1B, TAF1C, TAF1D, TAF2, TAF3, TAF4, TAF4B, TAF5, TAF5L, TAF6, TAF6L, TAF7, TAF8, TAF9, TAF9B, TAFA2, TAFA3, TAFAZZIN, TAGAP-AS1, TAGLN2, TAL1, TALDO1, TAMALIN, TAMM41,
TANC1, TANGO2, TANGO6, TANK, TAOK1, TAOK2, TAOK3, TAP1, TAP2, TAPBP, TAPBPL, TAPT1, TAPT1-AS1, TARBP1, TARBP2, TARDBP, TARID, TARM1, TARS1, TARS2, TARS3, TAS1R1, TAS1R3, TAS2R1, TAS2R2,
TAS2R62P, TASOR, TASOR2, TASP1, TAT, TAT-AS1, TATDN1, TATDN2, TATDN3, TAX1BP1, TAX1BP1-AS1, TAX1BP3, TBC1D1, TBC1D10A, TBC1D10B, TBC1D12, TBC1D13, TBC1D14, TBC1D15, TBC1D16, TBC1D17, TBC1D19, TBC1D2, TBC1D20, TBC1D22A,
TBC1D22B, TBC1D23, TBC1D24, TBC1D25, TBC1D2B, TBC1D30, TBC1D31, TBC1D32, TBC1D3P1-DHX40P1, TBC1D3P7, TBC1D4, TBC1D5, TBC1D8, TBC1D8-AS1, TBC1D8B, TBC1D9, TBC1D9B, TBCA, TBCB, TBCC, TBCCD1, TBCD, TBCEL, TBCK, TBK1,
TBKBP1, TBL1X, TBL1XR1, TBL2, TBL3, TBP, TBPL1, TBPL2, TBR1, TBX1, TBX10, TBX18, TBX19, TBX2, TBX20, TBX3, TBX4, TBX5, TBX6, TBXA2R, TBXAS1, TC2N, TCAF1, TCAIM, TCAM1P,
TCAP, TCEA1, TCEA2, TCEA3, TCEAL1, TCEAL3, TCEAL4, TCEAL8, TCEAL9, TCEANC, TCEANC2, TCERG1, TCERG1L, TCF12, TCF15, TCF19, TCF20, TCF24, TCF25, TCF3, TCF4, TCF4-AS1, TCF7, TCF7L1, TCF7L2,
TCFL5, TCHP, TCIRG1, TCN2, TCOF1, TCP1, TCP11L1, TCP11L2, TCTA, TCTN1, TCTN2, TCTN3, TDG, TDH, TDH-AS1, TDP1, TDP2, TDRD1, TDRD10, TDRD12, TDRD15, TDRD3, TDRD5, TDRD7, TDRKH,
TDRKH-AS1, TDRP, TEAD1, TEAD2, TEAD3, TEAD4, TEC, TECPR1, TECPR2, TECR, TEDC1, TEDC2, TEDC2-AS1, TEF, TEFM, TEK, TEKT1, TEKT2, TEKT3, TEKT4, TEKT4P3, TEKT5, TEKTIP1, TELO2, Telomerase-vert,
TEN1, TEN1-CDK3, TENM2, TENM3, TENM4, TENT2, TENT4A, TENT4B, TENT5A, TENT5B, TENT5C, TENT5C-DT, TEP1, TEPSIN, TERB1, TERC, TERF1, TERF2, TERT, TES, TESC, TESK1, TESK2, TESMIN, TET1,
TET2, TET3, TEX10, TEX13C, TEX14, TEX14BP, TEX19, TEX2, TEX22, TEX261, TEX264, TEX30, TEX38, TEX48, TEX53, TEX55, TEX9, TFAM, TFAP2A, TFAP2B, TFAP2C, TFAP4, TFB1M, TFB2M, TFCP2,
TFCP2L1, TFDP1, TFDP2, TFE3, TFEB, TFF3, TFG, TFIP11, TFIP11-DT, TFPI, TFPI2, TFPT, TFR2, TFRC, TG, TGDS, TGFA, TGFB1, TGFB1I1, TGFB2, TGFB3, TGFBI, TGFBR1, TGFBR3, TGFBR3L,
TGFBRAP1, TGIF1, TGIF2, TGIF2-RAB5IF, TGILR, TGM1, TGM2, TGM4, TGM5, TGOLN2, TGS1, TH, TH2LCRR, THADA, THAP1, THAP10, THAP11, THAP12, THAP12P3, THAP12P8, THAP2, THAP3, THAP4, THAP5, THAP6,
THAP7, THAP7-AS1, THAP8, THAP9, THAP9-AS1, THBD, THBS1, THBS2, THBS3, THBS3-AS1, THBS4, THBS4-AS1, THEM4, THEM5, THEM6, THEMIS2, THG1L, THNSL1, THNSL2, THOC1, THOC2, THOC3, THOC5, THOC6, THOC7,
THOP1, THPO, THRA, THRAP3, THRB, THSD1, THSD4, THSD7A, THTPA, THUMPD1, THUMPD2, THUMPD3, THUMPD3-AS1, THY1, THYN1, TIA1, TIAL1, TIAM1, TIAM1-AS1, TIAM2, TICAM1, TICAM2, TICRR, TIFA, TIGAR,
TIGD1, TIGD2, TIGD3, TIGD4, TIGD5, TIGD6, TIGD7, TIGIT, TIMCC, TIMD4, TIMELESS, TIMM10, TIMM10B, TIMM13, TIMM17A, TIMM17B, TIMM21, TIMM22, TIMM23, TIMM23B, TIMM29, TIMM44, TIMM50, TIMM8A, TIMM8B,
TIMM9, TIMMDC1, TIMP1, TIMP2, TIMP3, TIMP4, TINAGL1, TINCR, TINF2, TIPARP, TIPE1, TIPE2, TIPIN, TIPRL, TIRAP, TIRAP-AS1, TJAP1, TJP1, TJP2, TJP3, TK1, TK2, TKFC, TKT, TKTL2,
TLCD1, TLCD2, TLCD3A, TLCD3B, TLCD4, TLCD4-RWDD3, TLCD5, TLDC2, TLE1, TLE1-DT, TLE2, TLE3, TLE4, TLE5, TLE6, TLK1, TLK2, TLK2P1, TLL1, TLL2, TLN1, TLN2, TLNRD1, TLR1, TLR10,
TLR3, TLR5, TLR6, TLX1, TLX1NB, TM2D1, TM2D2, TM2D3, TM4SF1, TM4SF1-AS1, TM4SF18, TM4SF19, TM4SF19-AS1, TM6SF1, TM7SF2, TM7SF3, TM9SF1, TM9SF2, TM9SF3, TM9SF4, TMA16, TMA7, TMA7B, TMBIM1, TMBIM4,
TMBIM6, TMBIM7P, TMC1, TMC4, TMC5, TMC5-AS1, TMC6, TMC7, TMC8, TMCC1, TMCC1-DT, TMCC2, TMCC3, TMCO1, TMCO4, TMCO6, TMED1, TMED10, TMED2, TMED3, TMED4, TMED5, TMED6, TMED7, TMED7-TICAM2,
TMED8, TMED9, TMEFF2, TMEM100, TMEM101, TMEM102, TMEM105, TMEM106A, TMEM106B, TMEM106C, TMEM107, TMEM108, TMEM109-DT, TMEM11, TMEM11-DT, TMEM114, TMEM116, TMEM117, TMEM120A, TMEM120B, TMEM121, TMEM121B, TMEM123, TMEM123-DT, TMEM125,
TMEM126A, TMEM126B, TMEM127, TMEM128, TMEM129, TMEM130, TMEM131, TMEM131L, TMEM132A, TMEM132D-AS1, TMEM134, TMEM135, TMEM138, TMEM139, TMEM140, TMEM141, TMEM143, TMEM144, TMEM145, TMEM147, TMEM147-AS1, TMEM14A, TMEM14B, TMEM14B-DT, TMEM14C,
TMEM150A, TMEM150B, TMEM154, TMEM156, TMEM158, TMEM160, TMEM161A, TMEM161B, TMEM161B-DT, TMEM164, TMEM165, TMEM167A, TMEM167B, TMEM167B-DT, TMEM168, TMEM169, TMEM17, TMEM170A, TMEM170B, TMEM171, TMEM175, TMEM176A, TMEM176B, TMEM177, TMEM178B,
TMEM179, TMEM179B, TMEM18, TMEM18-DT, TMEM181, TMEM182, TMEM183A, TMEM184A, TMEM184B, TMEM184B-AS1, TMEM184C, TMEM185A, TMEM185B, TMEM186, TMEM187, TMEM190, TMEM191A, TMEM191B, TMEM191C, TMEM192, TMEM198, TMEM198B, TMEM200B, TMEM200C, TMEM201,
TMEM203, TMEM204, TMEM205, TMEM208, TMEM209, TMEM210, TMEM213, TMEM214, TMEM216, TMEM217, TMEM218, TMEM219, TMEM220, TMEM220-AS1, TMEM221, TMEM222, TMEM223, TMEM229B, TMEM230, TMEM231, TMEM232, TMEM233, TMEM234, TMEM237, TMEM238,
TMEM242, TMEM243, TMEM245, TMEM248, TMEM25, TMEM250, TMEM253, TMEM254, TMEM255B, TMEM256, TMEM258, TMEM259, TMEM26, TMEM26-AS1, TMEM260, TMEM263, TMEM263-DT, TMEM266, TMEM267, TMEM268, TMEM271, TMEM272, TMEM273, TMEM277P, TMEM30A-DT,
TMEM33, TMEM35B, TMEM37, TMEM38A, TMEM38B, TMEM39A, TMEM39B, TMEM40, TMEM41A, TMEM41B, TMEM42, TMEM43, TMEM44, TMEM45A, TMEM47, TMEM50A, TMEM50B, TMEM51, TMEM51-AS1, TMEM52, TMEM53, TMEM54, TMEM59, TMEM59L, TMEM60,
TMEM61, TMEM62, TMEM63A, TMEM63B, TMEM63C, TMEM64, TMEM65, TMEM67, TMEM68, TMEM69, TMEM70, TMEM72, TMEM72-AS1, TMEM74, TMEM74B, TMEM79, TMEM80, TMEM82, TMEM86A, TMEM87A, TMEM87B, TMEM8B, TMEM9, TMEM91, TMEM92,
TMEM94, TMEM95, TMEM97, TMEM98, TMEM9B, TMF1, TMLHE, TMOD1, TMOD2, TMOD3, TMPO, TMPO-AS1, TMPOP2, TMPPE, TMPRSS11F, TMPRSS12, TMPRSS13, TMPRSS3, TMPRSS4, TMPRSS5, TMPRSS6, TMPRSS7, TMPRSS9, TMSB10, TMSB15B,
TMSB4X, TMSB4XP4, TMT1A, TMT1B, TMTC1, TMTC2, TMTC3, TMTC4, TMUB1, TMUB2, TMX1, TMX2, TMX2-CTNND1, TMX3, TMX4, TNC, TNFAIP1, TNFAIP2, TNFAIP3, TNFAIP8, TNFRSF10A, TNFRSF10A-DT, TNFRSF10B, TNFRSF10B-AS1, TNFRSF10C,
TNFRSF10D, TNFRSF11A, TNFRSF11B, TNFRSF12A, TNFRSF13C, TNFRSF14, TNFRSF18, TNFRSF19, TNFRSF1A, TNFRSF1B, TNFRSF21, TNFRSF6B, TNFRSF8, TNFRSF9, TNFSF10, TNFSF12, TNFSF12-TNFSF13, TNFSF13, TNFSF13B, TNFSF14, TNFSF4, TNFSF9, TNIK, TNIP1, TNIP2,
TNK1, TNK2, TNKS, TNKS2, TNKS2-DT, TNNC2, TNNI3, TNNT1, TNNT2, TNNT3, TNPO1, TNPO2, TNPO3, TNRC18, TNRC6A, TNRC6B, TNRC6C, TNRC6C-AS1, TNS1, TNS1-AS1, TNS2, TNS2-AS1, TNS3, TNS4, TNXB,
TOB1, TOB1-AS1, TOB2, TOE1, TOGARAM1, TOLLIP, TOLLIP-DT, TOM1, TOM1L1, TOM1L2, TOMM20, TOMM20L, TOMM22, TOMM34, TOMM40, TOMM40L, TOMM40P4, TOMM5, TOMM6, TOMM7, TOMM70, TONSL, TOP1, TOP1MT, TOP2A,
TOP2B, TOP3A, TOP3B, TOP6BL, TOPBP1, TOR1A, TOR1AIP1, TOR1AIP2, TOR1B, TOR2A, TOR3A, TOR4A, TOX, TOX-DT, TOX3, TOX4, TP53, TP53BP1, TP53BP2, TP53I11, TP53I13, TP53I3, TP53INP1, TP53INP2, TP53RK,
TP53TG1, TP53TG5, TP73, TPBG, TPBGL, TPCN1, TPCN2, TPD52, TPD52L1, TPD52L2, TPGS1, TPGS2, TPH2, TPI1, TPI1P2, TPK1, TPM1, TPM2, TPM3, TPM3P9, TPM4, TPMT, TPP1, TPP2, TPPP,
TPPP2, TPPP3, TPR, TPRA1, TPRG1, TPRG1L, TPRG1LP1, TPRKB, TPRN, TPST1, TPST2, TPT1, TPT1P3, TPTE2-AS1, TPTE2P7, TPTEP1, TPX2, TRA2A, TRA2B, TRABD, TRABD-AS1, TRABD2B, TRADD, TRAF1, TRAF2,
TRAF3, TRAF3IP2, TRAF3IP2-AS1, TRAF3IP3, TRAF4, TRAF5, TRAF6, TRAF7, TRAFD1, TRAIP, TRAJ7, TRAK1, TRAK2, TRAM1, TRAM2, TRAM2-AS1, TRANK1, TRAP1, TRAPPC1, TRAPPC10, TRAPPC11, TRAPPC12, TRAPPC13, TRAPPC14, TRAPPC2,
TRAPPC2B, TRAPPC2L, TRAPPC3, TRAPPC4, TRAPPC5, TRAPPC6A, TRAPPC6B, TRAPPC8, TRAPPC9, TRAV12-2, TRAV13-1, TRAV13-2, TRAV18, TRAV34, TRAV40, TRAV41, TRAV5, TRBJ2-1, TRBJ2-2, TRBV12-2, TRBV13, TRBV20-1, TRBV20OR9-2, TRBV29OR9-2, TRBV3-1,
TRBV5-1, TRBV5-4, TRBV8-1, TRBV9, TRBVB, TRCR1, TRDMT1, TRDV2, TRERF1, TREX1, TREX2, TRG-AS1, TRGV1, TRGV2, TRGV3, TRGV4, TRGV5, TRGV5P, TRGV7, TRGV9, TRHDE, TRIAP1, TRIB1, TRIB2, TRIB3,
TRIL, TRIM11, TRIM11-AS1, TRIM13, TRIM14, TRIM15, TRIM16, TRIM16L, TRIM17, TRIM2, TRIM21, TRIM22, TRIM23, TRIM24, TRIM25, TRIM26, TRIM27, TRIM28, TRIM29, TRIM3, TRIM32, TRIM33, TRIM34, TRIM35, TRIM36,
TRIM37, TRIM38, TRIM39, TRIM4, TRIM41, TRIM44, TRIM45, TRIM46, TRIM47, TRIM5, TRIM50, TRIM52, TRIM56, TRIM59, TRIM59-IFT80, TRIM6, TRIM6-TRIM34, TRIM61, TRIM62, TRIM63, TRIM65, TRIM66, TRIM67, TRIM68, TRIM69,
TRIM7, TRIM71, TRIM8, TRIM9, TRIML2, TRIO, TRIOBP, TRIP10, TRIP11, TRIP12, TRIP13, TRIP4, TRIP6, TRIQK, TRIR, TRIT1, TRMT1, TRMT10A, TRMT10B, TRMT10C, TRMT11, TRMT112, TRMT13, TRMT1L, TRMT2A,
TRMT2B, TRMT44, TRMT5, TRMT6, TRMT61A, TRMT61B, TRMT9B, TRMU, TRNAU1AP, TRNP1, TRNT1, TROAP, TROAP-AS1, TRPA1, TRPC1, TRPC2, TRPC3, TRPC4, TRPC4AP, TRPC6P1, TRPC6P7, TRPM2, TRPM4, TRPM5, TRPM6,
TRPM7, TRPM8, TRPS1, TRPT1, TRPV2, TRPV3, TRPV6, TRRAP, TRUB1, TRUB2, TSACC, TSC1, TSC2, TSC22D1, TSC22D1-AS1, TSC22D2, TSC22D3, TSC22D4, TSEN15, TSEN2, TSEN34, TSEN54, TSFM, TSG101, TSGA10,
TSHR, TSHZ1, TSHZ2, TSKU, TSKU-AS1, TSLIG1, TSLIG2, TSLIG3B, TSLIG3C, TSLP, TSN, TSNARE1, TSNAX, TSNAX-DISC1, TSNAX-DT, TSNAXIP1, TSPAN1, TSPAN10, TSPAN12, TSPAN13, TSPAN14, TSPAN15, TSPAN17, TSPAN18, TSPAN19,
TSPAN2, TSPAN3, TSPAN31, TSPAN32, TSPAN33, TSPAN4, TSPAN5, TSPAN6, TSPAN7, TSPAN9, TSPEAR-AS1, TSPO, TSPOAP1, TSPOAP1-AS1, TSPY26P, TSPYL1, TSPYL2, TSPYL4, TSPYL5, TSPYL6, TSR1, TSR2, TSR3, TSSC2, TSSC4,
TSSK2, TSSK3, TSSK6, TST, TSTD1, TSTD2, TSTD3, TTBK1, TTBK2, TTC1, TTC12, TTC12-DT, TTC13, TTC14, TTC14-DT, TTC16, TTC17, TTC19, TTC21A, TTC21B, TTC22, TTC23, TTC23-AS1, TTC23L, TTC23L-AS1,
TTC24, TTC27, TTC28, TTC28-AS1, TTC29, TTC3, TTC31, TTC32, TTC33, TTC34, TTC36-AS1, TTC38, TTC39A, TTC39A-AS1, TTC39B, TTC39C, TTC39C-AS1, TTC4, TTC41P, TTC5, TTC6, TTC7A, TTC7B, TTC8, TTC9,
TTC9-DT, TTC9B, TTC9C, TTF1, TTF2, TTI1, TTI2, TTK, TTL, TTLL1, TTLL10, TTLL10-AS1, TTLL11, TTLL11-IT1, TTLL12, TTLL13, TTLL3, TTLL4, TTLL5, TTLL6, TTLL7, TTLL7-IT1, TTLL9, TTPA, TTPAL,
TTTY13, TTYH1, TTYH2, TTYH3, TUB, TUBA1A, TUBA1B, TUBA1C, TUBA3FP, TUBA4A, TUBA4B, TUBA8, TUBAP6, TUBB, TUBB2A, TUBB2B, TUBB3, TUBB4B, TUBB6, TUBB8, TUBB8P1, TUBD1, TUBE1, TUBG1, TUBG2,
TUBGCP2, TUBGCP3, TUBGCP4, TUBGCP5, TUBGCP6, TUFM, TUFT1, TULP1, TULP2, TULP3, TULP4, TUSC1, TUSC2, TUSC3, TUT1, TUT4, TUT7, TVP23B, TVP23C, TVP23C-CDRT4, TWF1, TWF2, TWF2-DT, TWIST1, TWNK,
TWSG1, TWSG1-DT, TXLNA, TXLNB, TXLNG, TXN, TXN2, TXNDC11, TXNDC12, TXNDC15, TXNDC16, TXNDC17, TXNDC2, TXNDC5, TXNDC9, TXNIP, TXNL1, TXNL4A, TXNL4B, TXNRD1, TXNRD2, TXNRD3, TYK2, TYMP, TYMS,
TYMSP2, TYRO3, TYSND1, TYW1, TYW1B, TYW2, TYW3, TYW5, TZMP1, U2AF1, U2AF1L4, U2AF2, U2SURP, U2SURP-AS1, U47924.2, U62317.1, U62317.2, U73169.1, U8, U95743.1, UACA, UAP1, UAP1L1, UBA1, UBA2,
UBA3, UBA5, UBA52, UBA6, UBA6-DT, UBA7, UBAC1, UBAC2, UBAC2-AS1, UBALD1, UBALD2, UBAP1, UBAP1L, UBAP2, UBAP2L, UBASH3A, UBASH3B, UBB, UBC, UBD, UBE2A, UBE2B, UBE2C, UBE2D1, UBE2D2,
UBE2D3, UBE2D4, UBE2E1, UBE2E2, UBE2E2-DT, UBE2E3, UBE2F, UBE2F-SCLY, UBE2G1, UBE2G2, UBE2H, UBE2I, UBE2I-AS1, UBE2J1, UBE2J2, UBE2K, UBE2L3, UBE2L5, UBE2L6, UBE2M, UBE2N, UBE2O, UBE2Q1, UBE2Q1-AS1, UBE2Q2,
UBE2Q2P1, UBE2Q2P6, UBE2Q2P7, UBE2Q2P9, UBE2R2, UBE2S, UBE2T, UBE2V1, UBE2V1P4, UBE2V1P6, UBE2V1P7, UBE2V2, UBE2W, UBE2Z, UBE3A, UBE3B, UBE3C, UBE3D, UBE4A, UBE4B, UBFD1, UBIAD1, UBL3, UBL4A, UBL5,
UBL5P4, UBL7, UBL7-DT, UBLCP1, UBN1, UBN2, UBOX5, UBOX5-AS1, UBP1, UBQLN1, UBQLN1-AS1, UBQLN2, UBQLN4, UBR1, UBR2, UBR3, UBR4, UBR5, UBR7, UBTD1, UBTD2, UBTF, UBXN1, UBXN10, UBXN10-AS1,
UBXN11, UBXN2A, UBXN2B, UBXN4, UBXN6, UBXN7, UBXN7-AS1, UBXN8, UCA1, UCHL1-DT, UCHL3, UCHL5, UCK1, UCK2, UCKL1, UCN2, UCP2, UEVLD, UFC1, UFD1, UFD1-AS1, UFL1, UFM1, UFSP1, UFSP2,
UGCG, UGDH, UGDH-AS1, UGGT1, UGGT2, UGP2, UGT2B11, UGT2B15, UGT2B7, UHMK1, UHRF1, UHRF2, UICLM, UIMC1, ULBP1, ULBP2, ULBP3, ULK1, ULK2, ULK3, ULK4, UMAD1, UMPS, UNC119, UNC119B,
UNC13A, UNC13B, UNC13D, UNC45A, UNC45B, UNC50, UNC5A, UNC5B, UNC5B-AS1, UNC5C, UNC5CL, UNC79, UNC80, UNC93B1, UNG, UNK, UNKL, UNKL-AS1, UPF1, UPF2, UPF3A, UPF3B, UPK1A, UPK2, UPK3A,
UPK3B, UPP1, UPP2, UPRT, UQCC1, UQCC2, UQCC3, UQCC4, UQCC5, UQCC6, UQCR10, UQCR11, UQCRB, UQCRB-AS1, UQCRC1, UQCRC2, UQCRC2P1, UQCRFS1-DT, UQCRH, UQCRHL, UQCRQ, URAHP, URB1, URB2, URGCP,
URGCP-MRPS24, URI1, URM1, UROD, UROS, USB1, USE1, USF1, USF2, USF3, USH1G, USH2A, USHBP1, USO1, USP1, USP10, USP11, USP12, USP13, USP14, USP15, USP16, USP17L24, USP18, USP19,
USP2, USP2-AS1, USP20, USP21, USP22, USP24, USP25, USP27X, USP27X-DT, USP28, USP3, USP3-AS1, USP30, USP31, USP32, USP33, USP34, USP34-DT, USP35, USP36, USP37, USP38, USP38-DT, USP39, USP4,
USP40, USP41P, USP42, USP43, USP44, USP45, USP46, USP46-DT, USP47, USP48, USP49, USP5, USP51, USP53, USP54, USP6NL, USP6NL-AS1, USP7, USP7-AS1, USP8, USP9X, USPL1, UST, UTP11, UTP14A,
UTP15, UTP18, UTP20, UTP23, UTP25, UTP3, UTP4, UTP6, UTRN, UTS2B, UVRAG, UVSSA, UXS1, UXT, UXT-AS1, VAC14, VAMP1, VAMP2, VAMP3, VAMP4, VAMP5, VAMP7, VAMP8, VANGL1, VANGL2,
VAPA, VAPB, VARS1, VARS2, VASH1, VASH2, VASN, VASP, VAT1, Vault-3, VAV1, VAV2, VAV3, VAX2, VBP1, VCAN, VCF1, VCF2, VCL, VCP, VCPIP1, VCPKMT, VDAC1, VDAC2, VDAC3,
VDR, VEGFA, VEGFB, VEGFC, VEPH1, VESTAR, VEZF1, VEZT, VGF, VGLL1, VGLL3, VGLL4, VHL, VHRT, VILL, VIM, VIM-AS1, VIPAS39, VIPR1, VIRMA, VIRMA-DT, VKORC1, VKORC1L1, VLDLR, VLDLR-AS1,
VMA12, VMA21, VMA22, VMAC, VMP1, VN1R2, VOPP1, VPS11, VPS13A, VPS13A-AS1, VPS13B, VPS13B-DT, VPS13C, VPS13D, VPS16, VPS18, VPS25, VPS26A, VPS26B, VPS26C, VPS28, VPS29, VPS33A, VPS33B, VPS33B-DT,
VPS35, VPS35L, VPS36, VPS37A, VPS37B, VPS37C, VPS37D, VPS39, VPS41, VPS45, VPS4A, VPS4B, VPS50, VPS51, VPS52, VPS53, VPS54, VPS72, VPS8, VPS9D1, VPS9D1-AS1, VRK1, VRK2, VRK3, VRTN,
VSIG1, VSIG10, VSIG10L, VSIR, VSNL1, VSTM2A, VSTM2L, VSTM4, VSTM5, VTA1, VTCN1, VTI1A, VTI1B, VTN, VTRNA1-1, VTRNA1-2, VTRNA1-3, VTRNA2-1, VWA1, VWA3B, VWA5A, VWA5B2, VWA7, VWA8, VWA8-AS1,
VWA8P1, VWC2, VWC2L, VWCE, VWDE, VXN, WAC, WAPL, WAPL-DT, WARS1, WARS2, WARS2-AS1, WAS, WASF1, WASF2, WASF3, WASH3P, WASHC2A, WASHC2C, WASHC2FP, WASHC3, WASHC4, WASHC5, WASL, WASL-DT,
WBP1, WBP11, WBP2, WBP2NL, WBP4, WDCP, WDFY1, WDFY2, WDFY3, WDFY3-AS2, WDFY4, WDHD1, WDPCP, WDR1, WDR11, WDR11-DT, WDR12, WDR13, WDR18, WDR19, WDR20, WDR24, WDR25, WDR26, WDR27,
WDR3, WDR31, WDR33, WDR35, WDR35-DT, WDR36, WDR37, WDR38, WDR4, WDR41, WDR43, WDR44, WDR45, WDR45B, WDR46, WDR47, WDR48, WDR49, WDR5, WDR53, WDR54, WDR55, WDR59, WDR5B, WDR5B-DT,
WDR6, WDR62, WDR7, WDR70, WDR73, WDR74, WDR75, WDR76, WDR77, WDR81, WDR82, WDR83, WDR83OS, WDR87, WDR88, WDR89, WDR90, WDR91, WDR93, WDR97, WDSUB1, WDTC1, WEE1, WEE2-AS1, WFDC2,
WFDC3, WFIKKN1, WFIKKN2, WFS1, WHAMM, WHR1, WHRN, WHSC1L2P, WIF1, WIPF1, WIPF2, WIPF3, WIPI1, WIPI2, WIZ, WLS, WNK1, WNK2, WNK3, WNK4, WNT1, WNT10A, WNT10B, WNT11, WNT2,
WNT2B, WNT3, WNT5A, WNT5A-AS1, WNT5B, WNT7A, WNT7B, WNT9A, WRAP53, WRAP73, WRN, WRNIP1, WSB1, WSB2, WSCD1, WSCD2, WT1, WT1-AS, WTAP, WTAPP1, WTIP, WWC1, WWC2, WWC2-AS2, WWC3,
WWOX, WWP1, WWP1-AS1, WWP2, WWTR1, WWTR1-AS1, XAB2, XAF1, XBP1, XG, XIAP, XIST, XK, XKR4-AS1, XKR6, XKR8, XKR9, XNDC1N, XPA, XPC, XPNPEP1, XPNPEP3, XPO1, XPO4, XPO5,
XPO6, XPO7, XPOT, XPOTP1, XPR1, XRCC1, XRCC2, XRCC3, XRCC4, XRCC5, XRCC6, XRN1, XRN2, XRRA1, XTBD1, XXYLT1, XXYLT1-AS1, XYLB, XYLT1, XYLT2, YAE1, YAE1-DT, YAF2, YAP1, YAP1-DT,
YARS1, YARS2, YBEY, YBX1, YBX1P7, YBX2, YBX3, YDJC, YEATS2, YEATS4, YES1, YIF1A, YIF1B, YIPF1, YIPF2, YIPF3, YIPF4, YIPF5, YIPF6, YIPF7, YJU2, YJU2B, YKT6, YLPM1, YME1L1,
YOD1, YPEL1, YPEL2, YPEL3, YPEL3-DT, YPEL4, YPEL5, YRDC, YTHDC1, YTHDC2, YTHDF1, YTHDF2, YTHDF3, YWHAB, YWHAE, YWHAG, YWHAH, YWHAQ, YWHAZ, YY1, YY1AP1, Y_RNA, Z82214.1, Z82244.2, Z93241.1,
Z93930.2, Z93930.3, Z94721.1, Z95114.4, Z97200.1, Z97205.1, Z97205.2, Z97653.1, Z98752.4, Z98884.1, Z99572.1, Z99774.1, Z99943.1, ZACN, ZAR1L, ZBBX, ZBED1, ZBED11, ZBED3, ZBED3-AS1, ZBED4, ZBED5, ZBED5-AS1, ZBED6, ZBED8,
ZBED8L, ZBTB1, ZBTB10, ZBTB11, ZBTB11-AS1, ZBTB12, ZBTB14, ZBTB16, ZBTB17, ZBTB18, ZBTB2, ZBTB20, ZBTB21, ZBTB22, ZBTB24, ZBTB25, ZBTB26, ZBTB3, ZBTB32, ZBTB33, ZBTB34, ZBTB35, ZBTB37, ZBTB38, ZBTB39,
ZBTB4, ZBTB40, ZBTB41, ZBTB42, ZBTB43, ZBTB44, ZBTB44-DT, ZBTB45, ZBTB46, ZBTB47, ZBTB48, ZBTB49, ZBTB5, ZBTB6, ZBTB7A, ZBTB7B, ZBTB7C, ZBTB8A, ZBTB8B, ZBTB9, ZC2HC1A, ZC2HC1C, ZC3H10, ZC3H11A, ZC3H12A,
ZC3H12C, ZC3H12D, ZC3H13, ZC3H14, ZC3H15, ZC3H18, ZC3H3, ZC3H4, ZC3H6, ZC3H7A, ZC3H7B, ZC3H8, ZC3HAV1, ZC3HAV1L, ZC3HC1, ZC4H2, ZCCHC10, ZCCHC12, ZCCHC14, ZCCHC17, ZCCHC2, ZCCHC24, ZCCHC4, ZCCHC7, ZCCHC8,
ZCCHC9, ZCRB1, ZCWPW1, ZCWPW2, ZDBF2, ZDHHC1, ZDHHC11, ZDHHC12, ZDHHC13, ZDHHC14, ZDHHC15, ZDHHC16, ZDHHC17, ZDHHC18, ZDHHC19, ZDHHC1P1, ZDHHC2, ZDHHC20, ZDHHC21, ZDHHC22, ZDHHC23, ZDHHC24, ZDHHC3, ZDHHC4, ZDHHC5,
ZDHHC6, ZDHHC7, ZDHHC8, ZDHHC8BP, ZDHHC9, ZEB1, ZEB1-AS1, ZEB2, ZEB2-AS1, ZER1, ZFAND1, ZFAND2A, ZFAND2A-DT, ZFAND2B, ZFAND3, ZFAND3-DT, ZFAND4, ZFAND5, ZFAND6, ZFAS1, ZFAT, ZFC3H1, ZFHX2, ZFHX3, ZFHX3-AS1,
ZFHX4, ZFHX4-AS1, ZFP1, ZFP14, ZFP2, ZFP28, ZFP28-DT, ZFP3, ZFP3-DT, ZFP30, ZFP36, ZFP36L1, ZFP36L2, ZFP37, ZFP62, ZFP64, ZFP69, ZFP69B, ZFP82, ZFP90, ZFP91, ZFPL1, ZFPM1, ZFPM2, ZFR,
ZFTA, ZFTRAF1, ZFX, ZFX-AS1, ZFYVE1, ZFYVE16, ZFYVE19, ZFYVE21, ZFYVE26, ZFYVE27, ZFYVE28, ZFYVE9, ZG16B, ZGPAT, ZGRF1, ZHX1, ZHX1-C8orf76, ZHX2, ZHX3, ZIC1, ZIC2, ZIC4, ZIM2-AS1, ZKSCAN1, ZKSCAN2,
ZKSCAN2-DT, ZKSCAN3, ZKSCAN4, ZKSCAN5, ZKSCAN7, ZKSCAN8, ZMAT1, ZMAT2, ZMAT3, ZMAT4, ZMAT5, ZMIZ1, ZMIZ1-AS1, ZMIZ2, ZMPSTE24, ZMYM1, ZMYM2, ZMYM3, ZMYM4, ZMYM5, ZMYM6, ZMYND10, ZMYND11, ZMYND12, ZMYND15,
ZMYND19, ZMYND8, ZNF10, ZNF100, ZNF101, ZNF106, ZNF107, ZNF112, ZNF114, ZNF12, ZNF121, ZNF132, ZNF133, ZNF134, ZNF135, ZNF136, ZNF138, ZNF14, ZNF140, ZNF141, ZNF142, ZNF143, ZNF143-AS1, ZNF146, ZNF148,
ZNF155, ZNF16, ZNF160, ZNF165, ZNF169, ZNF17, ZNF174, ZNF175, ZNF18, ZNF180, ZNF181, ZNF182, ZNF184, ZNF185, ZNF189, ZNF19, ZNF195, ZNF2, ZNF20, ZNF200, ZNF202, ZNF205, ZNF207, ZNF211, ZNF212,
ZNF213, ZNF213-AS1, ZNF214, ZNF217, ZNF219, ZNF22-AS1, ZNF221, ZNF222, ZNF223, ZNF224, ZNF225, ZNF225-AS1, ZNF226, ZNF227, ZNF229, ZNF23, ZNF230, ZNF230-DT, ZNF232, ZNF232-AS1, ZNF233, ZNF234, ZNF235, ZNF236, ZNF236-DT,
ZNF239, ZNF24, ZNF248, ZNF25, ZNF25-DT, ZNF250, ZNF251, ZNF252P, ZNF252P-AS1, ZNF253, ZNF254, ZNF256, ZNF26, ZNF260, ZNF263, ZNF264, ZNF266, ZNF267, ZNF268, ZNF271P, ZNF273, ZNF274, ZNF276, ZNF276-AS1, ZNF277,
ZNF28, ZNF280A, ZNF280B, ZNF280C, ZNF280D, ZNF281, ZNF282, ZNF283, ZNF284, ZNF285, ZNF286A, ZNF286B, ZNF287, ZNF292, ZNF295-AS1, ZNF296, ZNF3, ZNF30, ZNF300, ZNF300P1, ZNF302, ZNF304, ZNF311, ZNF316, ZNF317,
ZNF318, ZNF319, ZNF32, ZNF320, ZNF321P, ZNF322, ZNF324, ZNF324B, ZNF326, ZNF329, ZNF331, ZNF333, ZNF335, ZNF337, ZNF337-AS1, ZNF33A, ZNF33B, ZNF34, ZNF341, ZNF341-AS1, ZNF343, ZNF345, ZNF346, ZNF347, ZNF35,
ZNF350, ZNF354A, ZNF354B, ZNF354C, ZNF358, ZNF362, ZNF365, ZNF367, ZNF37A, ZNF37BP, ZNF382, ZNF383, ZNF384, ZNF385A, ZNF385C, ZNF385D, ZNF385D-AS1, ZNF391, ZNF394, ZNF395, ZNF396, ZNF397, ZNF398, ZNF407, ZNF407-AS1,
ZNF408, ZNF41, ZNF410, ZNF414, ZNF415, ZNF416, ZNF417, ZNF418, ZNF419, ZNF420, ZNF423, ZNF425, ZNF426, ZNF426-DT, ZNF428, ZNF429, ZNF43, ZNF430, ZNF431, ZNF432, ZNF433, ZNF433-AS1, ZNF436, ZNF436-AS1, ZNF438,
ZNF44, ZNF440, ZNF441, ZNF442, ZNF443, ZNF444, ZNF445, ZNF446, ZNF449, ZNF45, ZNF451, ZNF454, ZNF460, ZNF460-AS1, ZNF461, ZNF462, ZNF467, ZNF468, ZNF470, ZNF470-DT, ZNF473, ZNF473-AS1, ZNF474-AS1, ZNF475, ZNF48,
ZNF480, ZNF483, ZNF484, ZNF485, ZNF486, ZNF487, ZNF488, ZNF490, ZNF491, ZNF493, ZNF496, ZNF497, ZNF500, ZNF501, ZNF502, ZNF503, ZNF503-AS1, ZNF503-AS2, ZNF507, ZNF510, ZNF511, ZNF511-PRAP1, ZNF512, ZNF512B, ZNF513,
ZNF514, ZNF516, ZNF516-AS1, ZNF517, ZNF518A, ZNF518B, ZNF519, ZNF521, ZNF524, ZNF525, ZNF526, ZNF527, ZNF528, ZNF528-AS1, ZNF529, ZNF529-AS1, ZNF530, ZNF532, ZNF540, ZNF542P, ZNF543, ZNF544, ZNF546, ZNF547, ZNF548,
ZNF549, ZNF550, ZNF551, ZNF552, ZNF554, ZNF555, ZNF556, ZNF557, ZNF558, ZNF559, ZNF559-ZNF177, ZNF561, ZNF561-AS1, ZNF562, ZNF563, ZNF564, ZNF565, ZNF566, ZNF566-AS1, ZNF567, ZNF568, ZNF569, ZNF56P, ZNF57, ZNF570,
ZNF571, ZNF571-AS1, ZNF572, ZNF573, ZNF574, ZNF575, ZNF576, ZNF577, ZNF578, ZNF579, ZNF580, ZNF581, ZNF582, ZNF582-DT, ZNF583, ZNF584, ZNF585A, ZNF585B, ZNF586, ZNF587, ZNF587B, ZNF589, ZNF592, ZNF593, ZNF593OS,
ZNF594, ZNF594-DT, ZNF595, ZNF596, ZNF598, ZNF599, ZNF600, ZNF605, ZNF606, ZNF606-AS1, ZNF607, ZNF608, ZNF609, ZNF610, ZNF611, ZNF613, ZNF614, ZNF615, ZNF616, ZNF618, ZNF619, ZNF620, ZNF621, ZNF622, ZNF623,
ZNF624, ZNF625, ZNF626, ZNF627, ZNF628, ZNF629, ZNF630, ZNF638, ZNF639, ZNF641, ZNF644, ZNF646, ZNF649, ZNF649-AS1, ZNF652, ZNF652-AS1, ZNF653, ZNF654, ZNF655, ZNF658, ZNF66, ZNF664, ZNF665, ZNF667, ZNF667-AS1,
ZNF668, ZNF669, ZNF670, ZNF670-ZNF695, ZNF671, ZNF672, ZNF674, ZNF674-AS1, ZNF675, ZNF677, ZNF678, ZNF680, ZNF681, ZNF682, ZNF684, ZNF687, ZNF687-AS1, ZNF688, ZNF689, ZNF69, ZNF691, ZNF691-DT, ZNF692, ZNF692-DT, ZNF695,
ZNF696, ZNF697, ZNF699, ZNF7, ZNF70, ZNF700, ZNF701, ZNF702P, ZNF703, ZNF704, ZNF706, ZNF708, ZNF709, ZNF71, ZNF710, ZNF713, ZNF714, ZNF717, ZNF718, ZNF721, ZNF724, ZNF726, ZNF730, ZNF736, ZNF737,
ZNF738, ZNF74, ZNF740, ZNF746, ZNF747, ZNF747-DT, ZNF749, ZNF750, ZNF75A, ZNF75D, ZNF76, ZNF761, ZNF763, ZNF764, ZNF765, ZNF766, ZNF767P, ZNF768, ZNF77, ZNF770, ZNF771, ZNF772, ZNF773, ZNF774, ZNF775,
ZNF776, ZNF778, ZNF778-DT, ZNF780A, ZNF780B, ZNF781, ZNF782, ZNF783, ZNF784, ZNF785, ZNF786, ZNF787, ZNF789, ZNF79, ZNF790, ZNF790-AS1, ZNF791, ZNF792, ZNF793, ZNF793-AS1, ZNF799, ZNF8, ZNF8-DT, ZNF8-ERVK3-1, ZNF800,
ZNF804B, ZNF805, ZNF808, ZNF81, ZNF813, ZNF816, ZNF816-ZNF321P, ZNF818P, ZNF821, ZNF823, ZNF827, ZNF829, ZNF83, ZNF830, ZNF833P, ZNF835, ZNF836, ZNF837, ZNF839, ZNF84, ZNF84-DT, ZNF841, ZNF843, ZNF844, ZNF845,
ZNF85, ZNF850, ZNF850-DT, ZNF852, ZNF860, ZNF862, ZNF865, ZNF875, ZNF876P, ZNF878, ZNF879, ZNF880, ZNF888, ZNF890P, ZNF891, ZNF892, ZNF91, ZNF92, ZNF93, ZNF98, ZNF99, ZNFX1, ZNG1A, ZNG1B, ZNG1E,
ZNHIT1, ZNHIT2, ZNHIT3, ZNHIT6, ZNRD2, ZNRF1, ZNRF2, ZNRF3, ZNRF3-AS1, ZP1, ZP3, ZPBP, ZPR1, ZRANB2, ZRANB2-DT, ZRANB3, ZRSR2, ZSCAN1, ZSCAN10, ZSCAN12, ZSCAN16, ZSCAN16-AS1, ZSCAN18, ZSCAN2, ZSCAN20,
ZSCAN21, ZSCAN22, ZSCAN23, ZSCAN25, ZSCAN26, ZSCAN29, ZSCAN30, ZSCAN31, ZSCAN32, ZSCAN5A, ZSCAN5A-AS1, ZSCAN9, ZSWIM1, ZSWIM2, ZSWIM3, ZSWIM4, ZSWIM6, ZSWIM7, ZSWIM8, ZSWIM9, ZUP1, ZW10, ZWILCH, ZWINT, ZXDC,
ZYG11A, ZYG11B, ZYX, ZZEF1, ZZZ3
